Organism: Mus musculus
Source: miEAA, GO Annotations indirect mature

microRNAs (9):
mmu-miR-190a-5p, mmu-miR-24-3p, mmu-miR-26a-5p, mmu-miR-3065-5p, mmu-miR-425-5p, mmu-miR-541-5p, mmu-miR-712-5p, mmu-miR-7b-5p, mmu-miR-9-5p

microRNA set: sodium:potassium-exchanging ATPase complex (GO:0005890)
